Compounds and their targets, DrugCentral
Organism: Human herpesvirus 1 (strain 17)

acyclovir: DNA polymerase catalytic subunit (P04293; inhibitor; mechanism of action; enzyme)
cidofovir: DNA polymerase catalytic subunit (P04293; inhibitor; mechanism of action; enzyme)
docosanol: Envelope glycoprotein (gN|gM|gE|gH|gJ|gG|gI|gL|gB|gC|gK|gD; inhibitor; mechanism of action; membrane other)
famciclovir: DNA polymerase catalytic subunit (P04293; inhibitor; mechanism of action; enzyme)
foscarnet: DNA polymerase catalytic subunit (P04293; inhibitor; mechanism of action; pIC50 4.13; enzyme)
ganciclovir: Capsid scaffolding protein (UL26; pEC50 6.07; enzyme)
ganciclovir: DNA polymerase catalytic subunit (P04293; inhibitor; mechanism of action; enzyme)
mimosine: Ribonucleoside-diphosphate reductase large subunit (P08543; pIC50 4.39; enzyme)
penciclovir: DNA polymerase catalytic subunit (P04293; inhibitor; mechanism of action; enzyme)
valaciclovir: DNA polymerase catalytic subunit (P04293; inhibitor; mechanism of action; enzyme)
valganciclovir: DNA polymerase catalytic subunit (P04293; inhibitor; mechanism of action; enzyme)
vidarabine: DNA polymerase catalytic subunit (P04293; inhibitor; mechanism of action; enzyme)
